regulation of early endosome to late endosome transport
Caenorhabditis elegans, Gene Ontology annotations

Any process that modulates the frequency, rate or extent of early endosome to late endosome transport.

Identifier: GO:2000641
Parent terms: is a regulation of intracellular transport; is a regulation of vesicle-mediated transport
Regulates: regulates early endosome to late endosome transport
Child terms with annotated genes: positive regulation of early endosome to late endosome transport (8)
Aspect: biological process
Evidence codes: IEA electronic annotation

Genes annotated directly (1):
- rme-8 (J domain-containing protein): involved in, IEA

Further genes annotated to more specific terms (8):
sand-1, sorf-1, nfm-1, erm-1, sorf-2, bec-1, tbc-2, rab-7
